microRNA set: CUUCAAC
Species: Homo sapiens
Database: miEAA, miRBase Seed family mature

microRNAs (1):
hsa-miR-676-5p
